Organism: Homo sapiens
Source: Rat Genome Database disease ontology annotations
Evidence codes: EXP inferred from experiment; IAGP association of genotype and phenotype; ISS sequence or structural similarity

Genes annotated directly (6):
- NR5A1 (nuclear receptor subfamily 5 group A member 1): EXP from CTD PMID:19246354
- MRPS22 (mitochondrial ribosomal protein S22): IAGP from ClinVar PMID:25741868
- BNC1 (basonuclin zinc finger protein 1): IAGP from ClinVar PMID:25741868
- FANCL (FA complementation group L): ISS from MouseDO
- PSMC3IP (PSMC3 interacting protein): IAGP from ClinVar PMID:25741868
- FSHR (follicle stimulating hormone receptor): IAGP from ClinVar PMID:28492532; IAGP PMID:7553856

Further genes annotated to more specific terms (17):
SOHLH1, ESR2, HROB, MCM9, NUP107, SRY, NRXN1, BMP15, GPN2, MRPL49, ZSWIM7, SOX9, FBN1, CLPP, SPIDR, DAP3, HSD17B4

Disease: 46 XX gonadal dysgenesis
A gonadal dysgenesis that is characterized by the lack of functional ovaries to induce puberty in an otherwise 46,XX female.
Identifier: DOID:14450
Synonyms: Gonadal Dysgenesis, XX Type; Ovarian Dysgenesis; Pure Gonadal Dysgenesis, 46,XX; XXGD; XX Gonadal Dysgenesis
Parent terms: is a gonadal dysgenesis; is a 46, XX Disorders of Sex Development; is a Primary Ovarian Failure
Child terms with annotated genes: ovarian dysgenesis 9 (1); ovarian dysgenesis 10 (1); ovarian dysgenesis 1 (1); ovarian dysgenesis 2 (1); ovarian dysgenesis 3 (2); ovarian dysgenesis 4 (1); ovarian dysgenesis 5 (1); ovarian dysgenesis 6 (1); ovarian dysgenesis 7 (1); ovarian dysgenesis 8 (1); 46,XX sex reversal 1 (1); 46,XX sex reversal 2 (1); Perrault Syndrome 1 (7); Ovarian Dysgenesis 11 (1)
